Gene set: tanycyte
Species: Homo sapiens
Database: Harmonizome dataset TISSUES Text-mining Tissue Protein Expression Evidence Scores
Description: Modified ependymal cell of the median eminence, having a body that lies near the third ventricle and sending out processes that extend to the capillary plexus of the portal circulation. Its function is unknown, but it may transport hormones from the cerebrospinal fluid into the portal circulation or from hypothalamic neurons to the cerebrospinal fluid. (BRENDA Tissue and Enzyme Source Ontology, BTO_0001953)
Set type: tissue
Association: protein-tissue associations from automated text-mining of biomedical literature
Measurement: association by text-mining

Genes (102):
- SAXO4 (stabilizer of axonemal microtubules 4)
- GFAP (glial fibrillary acidic protein)
- AQP9 (aquaporin 9)
- SLC16A2 (solute carrier family 16 member 2)
- GNRH1 (gonadotropin releasing hormone 1)
- GPR50 (G protein-coupled receptor 50)
- STK33 (serine/threonine kinase 33)
- MARCHF7 (membrane associated ring-CH-type finger 7)
- RAX (retina and anterior neural fold homeobox)
- DES (desmin)
- USP33 (ubiquitin specific peptidase 33)
- TRHDE (thyrotropin releasing hormone degrading enzyme)
- WSB1 (WD repeat and SOCS box containing 1)
- TRH (thyrotropin releasing hormone)
- SYT17 (synaptotagmin 17)
- GLUL (glutamate-ammonia ligase)
- AGRP (agouti related neuropeptide)
- VIM (vimentin)
- DAGLB (diacylglycerol lipase beta)
- PPP1R1B (protein phosphatase 1 regulatory inhibitor subunit 1B)
- DIO2 (iodothyronine deiodinase 2)
- TH (tyrosine hydroxylase)
- AVP (arginine vasopressin)
- DAGLA (diacylglycerol lipase alpha)
- IGF1 (insulin like growth factor 1)
- SLCO1C1 (solute carrier organic anion transporter family member 1C1)
- FXYD2 (FXYD domain containing ion transport regulator 2)
- FABP7 (fatty acid binding protein 7)
- ENTPD2 (ectonucleoside triphosphate diphosphohydrolase 2)
- SLC16A7 (solute carrier family 16 member 7)
- EPRS1 (glutamyl-prolyl-tRNA synthetase 1)
- SNTA1 (syntrophin alpha 1)
- NPY (neuropeptide Y)
- CLDN5 (claudin 5)
- SLC16A4 (solute carrier family 16 member 4)
- NPS (neuropeptide S)
- KCNJ8 (potassium inwardly rectifying channel subfamily J member 8)
- TAP1 (transporter 1, ATP binding cassette subfamily B member)
- SLC16A3 (solute carrier family 16 member 3)
- NRCAM (neuronal cell adhesion molecule)
- SHANK2 (SH3 and multiple ankyrin repeat domains 2)
- QPRT (quinolinate phosphoribosyltransferase)
- TJP1 (tight junction protein 1)
- ADD2 (adducin 2)
- STRA6 (signaling receptor and transporter of retinol STRA6)
- AKR1C3 (aldo-keto reductase family 1 member C3)
- LEP (leptin)
- PGRMC2 (progesterone receptor membrane component 2)
- POMC (proopiomelanocortin)
- GRIK1 (glutamate ionotropic receptor kainate type subunit 1)
- DBI (diazepam binding inhibitor, acyl-CoA binding protein)
- GCKR (glucokinase regulator)
- SLC1A2 (solute carrier family 1 member 2)
- RBFOX3 (RNA binding fox-1 homolog 3)
- SLC23A1 (solute carrier family 23 member 1)
- NDUFB11 (NADH:ubiquinone oxidoreductase subunit B11)
- TSHB (thyroid stimulating hormone subunit beta)
- CRHBP (corticotropin releasing hormone binding protein)
- GCK (glucokinase)
- SELENOS (selenoprotein S)
- GAL (galanin and GMAP prepropeptide)
- FGF10 (fibroblast growth factor 10)
- FTL (ferritin light chain)
- GLRX (glutaredoxin)
- FTH1 (ferritin heavy chain 1)
- NES (nestin)
- PIGF (phosphatidylinositol glycan anchor biosynthesis class F)
- SLC1A3 (solute carrier family 1 member 3)
- TFRC (transferrin receptor)
- PLD1 (phospholipase D1)
- CLDN1 (claudin 1)
- DIO3 (iodothyronine deiodinase 3)
- CLDN7 (claudin 7)
- ENPP1 (ectonucleotide pyrophosphatase/phosphodiesterase 1)
- MGLL (monoglyceride lipase)
- SLC2A2 (solute carrier family 2 member 2)
- AQP8 (aquaporin 8)
- CARTPT (CART prepropeptide)
- CNTF (ciliary neurotrophic factor)
- VGF (VGF nerve growth factor inducible)
- FOS (Fos proto-oncogene, AP-1 transcription factor subunit)
- DYSF (dysferlin)
- TXNIP (thioredoxin interacting protein)
- RARRES2 (retinoic acid receptor responder 2)
- MIF (macrophage migration inhibitory factor)
- ARF6 (ARF GTPase 6)
- FXYD1 (FXYD domain containing ion transport regulator 1)
- IGF1R (insulin like growth factor 1 receptor)
- GJA1 (gap junction protein alpha 1)
- WDFY2 (WD repeat and FYVE domain containing 2)
- CREB1 (cAMP responsive element binding protein 1)
- TF (transferrin)
- DNAH8 (dynein axonemal heavy chain 8)
- CLDN3 (claudin 3)
- SOD3 (superoxide dismutase 3)
- SOX2 (SRY-box transcription factor 2)
- GRIA1 (glutamate ionotropic receptor AMPA type subunit 1)
- UTRN (utrophin)
- CTNND1 (catenin delta 1)
- LAMA2 (laminin subunit alpha 2)
- FGF2 (fibroblast growth factor 2)
- ATP7A (ATPase copper transporting alpha)
